Organism: Homo sapiens
Source: DSigDB
Evidence: ChEMBL activity

Targets (6):
- KDM4E (lysine demethylase 4E): Potency 19952.6 nM
- HPGD (15-hydroxyprostaglandin dehydrogenase): Potency 14125.4 nM; Potency 25118.9 nM
- ALDH1A1 (aldehyde dehydrogenase 1 family member A1): Potency 8912.5 nM; Potency 11220.2 nM; Potency 10000.0 nM
- KAT2A (lysine acetyltransferase 2A): Potency 19952.6 nM
- IDO1 (indoleamine 2,3-dioxygenase 1)
- EHMT2 (euchromatic histone lysine methyltransferase 2): Potency 11220.2 nM

Compound: 2-Mercaptobenzothiazole
